GO term: phosphotyrosine residue binding
Species: Bos taurus
Database: Gene Ontology annotations
Description: Binding to a phosphorylated tyrosine residue within a protein.
Identifier: GO:0001784
Parent terms: is a protein phosphorylated amino acid binding
Aspect: molecular function
Evidence codes: IBA biological aspect of ancestor; IEA electronic annotation; ISS sequence or structural similarity

Genes annotated directly (1):
- BCAR3 (BCAR3 adaptor protein, NSP family member): enables, IEA; ISS

Genes annotated directly: enables, IEA (23):
SYK, VAV2, CBL, SH2D3A, PIK3R3, YES1, RASA1, MAPK3, SH2D3C, ABL2, CBLC, HCK, ABL1, PTPN5, CBLB, GRB2, CRKL, LCK, VAV1, PIK3R2, IRS1, SHC3, PLCG2

Genes annotated directly: enables, IBA (7):
- GRAP (GRB2 related adaptor protein)
- GRAP2 (GRB2 related adaptor protein 2)
- LOC526769
- SHB (SH2 domain containing adaptor protein B)
- SHD (Src homology 2 domain containing transforming protein D)
- SHE (Src homology 2 domain containing E)
- SHF (Src homology 2 domain containing F)
